Organism: Aspergillus nidulans FGSC A4
Source: Gene Ontology annotations
Aspect: molecular function
Evidence codes: IBA biological aspect of ancestor; IEA electronic annotation

Genes annotated directly (2):
- ANIA_03184: enables, IBA
- ANIA_03432 (uncharacterized protein): enables, IBA; IEA

GO term: aldose 1-epimerase activity
Catalysis of the reaction: alpha-D-glucose = beta-D-glucose. Also acts on L-arabinose, D-xylose, D-galactose, maltose and lactose.
Identifier: GO:0004034
Parent terms: is a racemase and epimerase activity, acting on carbohydrates and derivatives
